Relations of Homo sapiens IFRD1 in curated interaction databases, through Pathway Commons

IFRD1 interacts with ALG3 (HPRD) [PMID 16169070]; BSCL2 (BioGRID) [PMID 33961781]; CD70 (IntAct/BioGRID) [PMID 28514442, 33961781]; COMTD1 (IntAct/BioGRID) [PMID 26186194, 28514442, 33961781]; CSNK2A1 (BioGRID) [PMID 7809103]; CTNNB1 (BioGRID) [PMID 16204248]; DGCR2 (BioGRID) [PMID 33961781]; EIF2AK2 (IntAct/BioGRID) [PMID 21903422]; EP300 (BioGRID) [PMID 33742100]; ESR1 (IntAct/BioGRID) [PMID 31527615]; FAM234A (BioGRID) [PMID 33961781]; FOXL1 (IntAct/BioGRID) [PMID 25609649]; FZR1 (BioGRID) [PMID 33306668]; GLI1 (BioGRID) [PMID 31462707]; GPR17 (BioGRID) [PMID 33961781]; GTPBP4 (BioGRID) [PMID 24778252]; GYPA (BioGRID) [PMID 33961781]; HDAC1 (BioGRID) [PMID 12198164]; HDAC2 (HPRD) [PMID 12198164]; HDAC4 (BioGRID) [PMID 15743821]; HNF4A (BIND) [PMID 14988562]; HNRNPL (BioGRID) [PMID 28611215]; KLHL41 (BioGRID) [PMID 30986853]; LMBR1L (BioGRID) [PMID 31073040]; MEF2C (BioGRID) [PMID 15743821].
IFRD1 interacts with MYOD1 (BioGRID) [PMID 15743821, 20195544]; PARP1 (BioGRID) [PMID 35013556]; PDE4B (BioGRID) [PMID 34039624]; RIGI (BioGRID) [PMID 32513696]; RIT1 (IntAct) [PMID 16169070]; RNF113A (BioGRID) [PMID 35819319]; TCEAL4 (IntAct/BioGRID) [PMID 26496610]; TRIM67 (BioGRID) [PMID 36215168]; WWP2 (BioGRID) [PMID 31048545]; YWHAG (IntAct/BioGRID) [PMID 36931259]; ZRANB1 (BioGRID) [PMID 35944360].